Organism: Homo sapiens
Source: ChEA3 tissue library, colon
Content: genes co-expressed with the factor in samples of this tissue

Co-expressed genes (300):
SLC7A5, NTSR1, CHPF, ELFN2, PYCR1, CILP2, TRIM28, EEF1A2, ITGA3, PPRC1, VARS1, CTU2, NACC1, NUP188, RAC3, LARGE2, FBXL16, KHSRP, DNAAF5, TMEM201, NKX2-8, POMGNT2, NOC2L, BOP1, PLEKHN1,
RRP9, CHTF8, CPNE7, PABPC1, PTBP1, ICAM5, GEMIN4, FBXO41, PRRT4, CDT1, OTX1, GANAB, CDCP1, STMN3, PRMT5, BCL9L, MAGEA2, TP73, TYMS, UTP4, TMEM221, GABRD, MTHFD1L, SLC3A2, BYSL,
CDC20, SPINDOC, MYBBP1A, SYT3, KREMEN2, HBE1, TWNK, YARS1, GSTM3P1, LMNB2, UBE2O, M1AP, AKAP12, SNAPC4, MAGEB2, PUF60, PLK1, RP1-85D24.1, DNAAF3, RUVBL2, ATAD3A, KCNH3, POLR3G, HSPA5, FOSL1,
STIP1, RNPS1, SLC25A22, ONECUT3, PDP1, ISYNA1, KLK8, PRRC2A, CAD, SLC22A31, RECQL4, PKN3, QSOX2, TUBG1, CARM1, PERM1, MCM5, PRMT1, DPH2, ARHGAP39, SH2D5, CHAMP1, HMGA1P5, TSSK5P, GRIN2D,
EIF5A, UBE2S, ZNF142, PABIR2, ERCC2, RNF208, LONP1, ELAVL1, PA2G4, SSRP1, CDCA5, ARHGEF19, POM121C, KIF18B, AC026954.6, LRFN1, FOXK2, KPNA2, SLC7A1, HGS, GPAT2, THOP1, FOXD4, ANKRD11, GPS1,
TOMM40, CCDC137, FASN, SLC10A4, MAGEA3, PRPF8, FOXC1, GTSF1, ALYREF, FGFRL1, CDC42EP1, MAFG, POLD1, CHD5, RTN4RL2, MRTO4, LMX1B, MSLNL, NAT10, GTPBP3, PLOD1, ZIC2, NME1, KLHL17, MYEOV,
ASIC1, EMC8, PDCD11, NPW, CDR2L, FARSA, SIX4, MEIOSIN, GRWD1, SHISA8, ADGRL1, PKMYT1, UNC13A, ERRFI1, CDCA8, TEDC2, LHX2, SRP68, BCL2L1, NOP2, U2AF2, HSP90AB1, DBNDD1, HOXC9, SLC4A2,
CELSR1, POLRMT, MEN1, RANGAP1, KLC2, ABHD10, YRDC, SGTA, RAD23B, PPP2R2C, GCSH, PNPLA5, RBM14, CST6, PAICS, KIFC1, ARL14EPL, SMPD4, LRRC59, IPO4, KHSRPP1, CTXN1, RP11-11A9.1, ESPL1, CSAG3,
RAD54L, TCOF1, KCNQ2, MCIDAS, DIRAS1, MRGBP, GAMT, RP5-882O7.1, SLC16A8, MAPK12, SCARB1, GAL, ARHGAP40, NOB1, RP11-495P10.9, TMEM132A, PPP5C, RASGEF1A, XPO5, H2AX, TSPAN5, TACC3, MAGEB17, FAM131C, BCAN,
HS3ST1, PLAC8L1, CCT7, SHMT2, WDR5, TNFRSF12A, SOX12, NALF2, GTF2H4, AC112497.1, ACTR5, CDK4, UBFD1, CSAG2, CFAP46, MKI67, DUSP4, XAB2, LAPTM4B, EREG, SRM, TRAP1, GCAT, PPAN-P2RY11, MLF2,
B4GALNT1, TUBGCP3, NXPH4, DHX37, MCMBP, KCNK13, DHX33, CCDC124, GCN1, GUCA1B, DNMT1, HCN4, PABPC4, GABRQ, MDC1, PPP1R14B, CDH3, FANCG, PROSER2, CCDC86, MARS1, USP39, RP11-11A9.2, PSMD3, SLC16A3,
CTB-60B18.22, POLR3H, RPA1, TK1, CTB-60B18.23, CCNF, BCORL1, DHX30, FEN1, NME1-NME2, USP5, ACD, SCRIB, PES1, CHERP, EIF4G1, TNNT1, UTP18, RAI1, NTF4, CBX2, SNRPB, USP10, CRLF1, TRAF7

Transcription factor: HMGA1 (high mobility group AT-hook 1)
